# mammary gland duct hyperplasia

Organism: Mus musculus
Source: Mouse Genome Informatics, Mammalian Phenotype annotations of single-gene genotypes

increase in the number of normal cells in normal arrangement in the mammary gland ducts, typically resulting in increased size

Genes whose perturbation gives this phenotype (4):
- Cav1 (caveolin 1, caveolae protein): Cav1<tm1Mls>/Cav1<tm1Mls> PMID:12368209
- Rb1 (RB transcriptional corepressor 1): Rb1<tm1Fad>/Rb1<tm1Fad> PMID:19506017; Rb1<tm2.1Jyjw>/Rb1<tm2.1Jyjw> PMID:19506017; Rb1<tm2.1Fad>/Rb1<tm2.1Fad> PMID:24662053
- Cdh3 (cadherin 3): Cdh3<tm1Hyn>/Cdh3<tm1Hyn> PMID:9362520
- Brca1 (breast cancer 1, early onset): Brca1<tm4Cxd>/Brca1<tm4Cxd> PMID:16943438

Identifier: MP:0001885
Synonyms: hyperplastic mammary gland ducts
Parent terms: is a abnormal mammary gland duct morphology
